Motor Cortex-cross-species cluster-Vip+ GABAergic Neuron 4
Homo sapiens, Enrichr library Azimuth 2023

Set type: marker genes of a cell type
Resource: https://azimuth.hubmapconsortium.org/

Genes (9):
ADGRL3, CALB2, CSGALNACT1, KCNC2, LINC01497, PCDH18, PENK, PEX5L, VIP
